GO term: mitochondrial electron transport, ubiquinol to cytochrome c
Species: Candidozyma auris
Database: Gene Ontology annotations
Description: The transfer of electrons from ubiquinol to cytochrome c that occurs during oxidative phosphorylation, mediated by the multisubunit enzyme known as complex III.
Identifier: GO:0006122
Parent terms: is a aerobic electron transport chain; part of mitochondrial ATP synthesis coupled electron transport
Aspect: biological process
Evidence codes: IEA electronic annotation

Genes annotated directly (2):
- B9J08_001429: acts upstream of or within, IEA
- CJI97_001175: acts upstream of or within, IEA
